# Autosomal dominant partial epilepsy with auditory features

Organism: Homo sapiens
Source: Enrichr library Rare Diseases AutoRIF ARCHS4 Predictions
Set type: genes associated with a disease
Resource: https://amp.pharm.mssm.edu/geneshot/

Genes (200):
ABCA2, ACSL6, ADAM11, ADCY1, ADGRB2, AGAP2, AK5, ANKRD24, APBB1, APLP1, ARHGEF4, ARNT2, ASPNAT, ATP1A3, ATP1B2, ATP2B2, ATP2B3, B3GAT1, BRSK1, BRSK2, BSN, CA11, CABP1, CADM3, CALM1,
CALM3, CALY, CAMK2A, CAMK2B, CAMK2N1, CAMKK2, CASKIN1, CCK, CDH22, CDK5R2, CEND1, CHD5, CHN1, CHRM1, CLIP3, CLSTN3, CNTNAP1, CPLX1, CPLX2, CPNE6, DDN, DIRAS1, DIRAS2, DLG4, DLGAP1,
DLGAP3, DNAJC6, DNM1, DOCK3, EPB41L1, FAIM2, FAM131B, FAM163B, FBXL16, GABBR1, GABBR2, GABRA1, GABRD, GALNT17, GAS7, GDI1, GNAO1, GPRC5B, GRIN1, GRIN2A, HAPLN4, HCN2, HPCA, HPCAL4, IDS,
IQSEC3, JPH3, JPH4, KCNA1, KCNA2, KCNC1, KCNH3, KCNJ4, KCNJ9, KCNQ2, KCNS1, KCNT1, KIAA0513, KIF1A, KIF3C, KIF5A, KNDC1, LGI3, LMTK3, LYNX1, MAP1A, MAP3K10, MAPK8IP1, MAPK8IP2, MAPRE3,
MAPT, MAST1, MBP, MGAT5B, MTURN, NAPB, NCDN, NCS1, NDRG2, NDRG4, NFASC, NGEF, NPTX1, NPTXR, NRGN, NRXN2, NYAP1, OLFM1, PACSIN1, PALM, PAQR6, PCDHGC5, PDZD4, PHF24, PHYHIP,
PIANP, PITPNM3, PLEKHB1, PNMA8B, PPFIA4, PPP2R2C, PRKAR1B, PRKCZ, PRRT1, PRRT2, PSD, RAB3A, RAB6B, RAP1GAP, RAPGEF4, RASGRF1, RBFOX1, RBFOX3, RIMS3, RP5-1187M17.10, RPH3A, RUNDC3A, SCAMP5, SCD5, SCN1B,
SCN2A, SCN2B, SEPTIN4, SEPTIN5, SH3GL2, SLC12A5, SLC17A7, SLC1A2, SLC22A17, SLC25A23, SLC6A1, SLC6A17, SLC6A7, SLC8A2, SNAP25, SNAP91, SNCB, SNPH, SPTBN4, SRCIN1, STMN3, STX1A, STX1B, STXBP1, SULT4A1,
SV2A, SV2B, SYN1, SYN2, SYNGR1, SYNPR, SYP, SYT1, SYT11, TEF, THRA, TMEM130, TMEM151A, TMEM151B, TMEM59L, TMOD2, TPPP, TSPAN7, TUBB4A, UNC13A, UNC5A, VAMP2, VSNL1, YWHAH, ZNF365
